InterPro Predicted Protein Domain Annotations
Organism: Homo sapiens
Source: Harmonizome
Protein domains predicted for gene products based on sequence similarity to known domain signatures

Spermatogenesis-associated protein 2: SPATA2
Clathrin adaptor, alpha-adaptin, appendage, Ig-like subdomain: AP2A1, AP2A2
Harbinger transposase-derived nuclease domain: HARBI1
Sperm-associated antigen 4 protein: SPAG4
Chromo shadow domain: CBX1, CBX3, CBX5
DNA topoisomerase II-beta: TOP2B
Fructose-1,6-bisphosphatase: FBP1, FBP2
Melanoma-associated antigen D2: MAGED2
Ragulator complex protein LAMTOR3: LAMTOR3
ALMS motif: ALMS1, C10orf90, CEP295
Skin-specific protein 32: KPLCE
Mini-chromosome maintenance complex protein 4: MCM4
Potassium channel, voltage dependent, Kv8.1: KCNV1
Sperm antigen HE2: SPAG11B
Dihydroprymidine dehydrogenase domain II: DPYD
mRNA capping enzyme: RNGTT
Nucleoporin Nup88: NUP88
ABC transporter ABCE: ABCE1
Modification methylase HemK: HEMK1
Nucleoside phosphorylase: UPP1, UPP2
Pyrrolo-quinoline quinone beta-propeller repeat: AASDH, ERN1, ERN2, WDR86, WDR88, ZNF106
Fructose transporter, type 5 (GLUT5): SLC2A5
Cysteine desulfurase: NFS1
Ceramide glucosyltransferase: UGCG
Anti-Mullerian hormone, N-terminal: AMH
Phosphoribosylglycinamide formyltransferase: GART
Nuclear receptor coactivator, interlocking: CREBBP, EP300, NCOA1, NCOA2, NCOA3
Reactive oxygen species modulator 1: ROMO1
Tissue inhibitor of metalloprotease 2: TIMP2
Potassium channel, voltage dependent, KCNQ: KCNQ1, KCNQ2, KCNQ3, KCNQ4, KCNQ5
